C1orf35 (Homo sapiens): relations recorded in curated interaction databases

C1orf35 interacts with A2ML1 (BioGRID) [PMID 33961781]; ACE2 (BioGRID) [PMID 36057605]; ACIN1 (BioGRID) [PMID 33961781]; ACP3 (BioGRID) [PMID 33961781]; ACP7 (BioGRID) [PMID 33961781]; ADARB1 (BioGRID) [PMID 24778252]; AHCY (IntAct) [PMID 28877994]; AKAP17A (BioGRID) [PMID 33961781]; AKR1B10 (BioGRID) [PMID 33961781]; ALDH1A1 (BioGRID) [PMID 33961781]; ALDH3A1 (BioGRID) [PMID 33961781]; ALOX12B (BioGRID) [PMID 33961781]; ANXA8 (BioGRID) [PMID 33961781]; AP1B1 (BioGRID) [PMID 33961781]; AP2M1 (IntAct/BioGRID) [PMID 32296183]; APP (BioGRID) [PMID 21244100, 21832049]; ARAF (BioGRID) [PMID 29777862]; ARHGAP26 (IntAct/BioGRID) [PMID 32203420]; ARL10 (BioGRID) [PMID 35844135]; ARL4D (BioGRID) [PMID 35844135]; ARL6IP4 (BioGRID) [PMID 32296183]; ARL8B (BioGRID) [PMID 33961781]; ARMC8 (BioGRID) [PMID 33961781]; ATF2 (BIND) [PMID 15546613]; ATG16L1 (BioGRID) [PMID 30196744].
C1orf35 interacts with ATXN2L (BioGRID) [PMID 24981860]; BIRC3 (BioGRID) [PMID 30948266]; BMI1 (IntAct) [PMID 34316702]; BRD2 (BioGRID) [PMID 31753913]; BRD3 (BioGRID) [PMID 31753913]; BRD4 (BioGRID) [PMID 32416067]; BRD7 (BioGRID) [PMID 30940648]; BRPF3 (BioGRID) [PMID 31753913]; CALML3 (BioGRID) [PMID 33961781]; CALML5 (BioGRID) [PMID 33961781]; CAMKV (IntAct/BioGRID) [PMID 32707033]; CASP14 (BioGRID) [PMID 33961781]; CBR1 (BioGRID) [PMID 33961781]; CBX4 (BioGRID) [PMID 24981860]; CCNF (BioGRID) [PMID 36114006]; CCNL1 (IntAct/BioGRID) [PMID 32296183]; CCNT1 (IntAct/BioGRID) [PMID 24981860]; CCP110 (IntAct) [PMID 35709258]; CD99L2 (BioGRID) [PMID 33961781]; CDH1 (BioGRID) [PMID 25468996]; CDK9 (BioGRID) [PMID 24981860]; CDKL2 (IntAct/BioGRID) [PMID 32707033]; CDSN (BioGRID) [PMID 33961781]; CEP70 (IntAct/BioGRID) [PMID 19060904, 32296183]; CFTR (IntAct) [PMID 29924966, 31324722].
C1orf35 interacts with CHD3 (BioGRID) [PMID 28977666]; CHD9 (BioGRID) [PMID 33961781]; CMTR1 (BioGRID) [PMID 33961781]; COIL (BioGRID) [PMID 34079125]; CPA4 (BioGRID) [PMID 33961781]; CPM (BioGRID) [PMID 33961781]; CPSF7 (BioGRID) [PMID 24981860]; CSNK1D (BioGRID) [PMID 24981860]; CSNK2A1 (IntAct/BioGRID) [PMID 32296183, 32707033]; CSNK2B (BioGRID) [PMID 33961781]; CT45A1 (IntAct/BioGRID) [PMID 32296183]; CTSV (BioGRID) [PMID 33961781]; CTTN (IntAct/BioGRID) [PMID 24981860, 28877994]; CUL3 (IntAct/BioGRID) [PMID 21145461]; DACH1 (IntAct/BioGRID) [PMID 21516116, 25416956]; DCAF13 (BioGRID) [PMID 24981860]; DDRGK1 (BioGRID) [PMID 32807901]; DDX42 (BioGRID) [PMID 24981860]; DDX56 (BioGRID) [PMID 24981860]; DENND2D (BioGRID) [PMID 26186194]; DHX36 (BioGRID) [PMID 33961781]; DHX8 (BioGRID) [PMID 34079125]; DOT1L (BioGRID) [PMID 35850772]; DVL3 (IntAct/BioGRID) [PMID 32296183]; DYNLT1 (BioGRID) [PMID 28718761].
C1orf35 interacts with E2F1 (BIND) [PMID 11799066, 11799067, 15706352, 15731768]; E2F2 (BIND) [PMID 15706352]; E2F3 (BIND) [PMID 15706352]; E2F4 (BIND) [PMID 11799066, 11799067, 15525513, 15706352, 15782160, 15861133]; EAF1 (BioGRID) [PMID 26186194]; ECH1 (IntAct) [PMID 29426014]; ECI2 (IntAct) [PMID 29426014]; ECT2 (BioGRID) [PMID 31586073]; EGR2 (BIND) [PMID 11909874]; EGR3 (BIND) [PMID 11909874]; EIF2AK2 (IntAct/BioGRID) [PMID 32707033]; EPB41L1 (BioGRID) [PMID 33961781]; EPB41L2 (BioGRID) [PMID 24981860]; EPB41L3 (IntAct/BioGRID) [PMID 24366813]; EPDR1 (BioGRID) [PMID 33961781]; EPS8L1 (BioGRID) [PMID 33961781]; ESR1 (IntAct/BioGRID) [PMID 31527615]; ESR2 (BioGRID) [PMID 29509190]; EVPL (BioGRID) [PMID 33961781]; EWSR1 (BioGRID) [PMID 24999758]; EXOSC7 (BioGRID) [PMID 34133714]; FAM133A (IntAct/BioGRID) [PMID 32296183]; FAM76B (BioGRID) [PMID 24981860]; FAM98A (BioGRID) [PMID 24981860]; FBXW7 (BioGRID) [PMID 33658012].
C1orf35 interacts with FGFBP1 (BioGRID) [PMID 33961781]; FIP1L1 (BioGRID) [PMID 24981860]; FLG (BioGRID) [PMID 33961781]; FMR1 (BioGRID) [PMID 33961781]; FOXM1 (BIND) [PMID 15654331]; FTL (BioGRID) [PMID 33961781]; FXR1 (IntAct/BioGRID) [PMID 32296183]; FXR2 (IntAct/BioGRID) [PMID 25416956, 32296183]; GABRA1 (BioGRID) [PMID 36030824]; GAS8 (IntAct/BioGRID) [PMID 32296183]; GKAP1 (IntAct/BioGRID) [PMID 32296183]; GLUL (BioGRID) [PMID 33961781]; GOLGA2 (IntAct/BioGRID) [PMID 21516116, 25416956]; GOLGA6L9 (IntAct/BioGRID) [PMID 32296183]; GRB7 (IntAct/BioGRID) [PMID 31980649]; GSDMA (BioGRID) [PMID 33961781]; GTF2F1 (BioGRID) [PMID 33961781]; GTPBP4 (BioGRID) [PMID 24981860]; H1-4 (BioGRID) [PMID 33961781]; HABP4 (BioGRID) [PMID 28695742]; HAL (BioGRID) [PMID 33961781]; HBS1L (BioGRID) [PMID 33961781]; HDLBP (BioGRID) [PMID 33961781, 36244648]; HEXIM1 (BioGRID) [PMID 33961781]; HIF1AN (IntAct) [PMID 29426014].
C1orf35 interacts with HMOX1 (BioGRID) [PMID 33961781]; HNRNPLL (BioGRID) [PMID 33961781]; HOXA5 (BioGRID) [PMID 24981860]; HSF2BP (IntAct/BioGRID) [PMID 32296183]; IL1RN (BioGRID) [PMID 33961781]; INCA1 (IntAct/BioGRID) [PMID 32296183]; IQGAP1 (BioGRID) [PMID 33961781]; IVL (BioGRID) [PMID 33961781]; IWS1 (BioGRID) [PMID 33961781]; JARID2 (BIND) [PMID 15542826]; JMJD6 (IntAct/BioGRID) [PMID 24981860, 33961781]; JUN (BIND/IntAct) [PMID 15546613, 25609649]; KDM5A (BIND) [PMID 15949438]; KIF20A (BioGRID) [PMID 31586073]; KIF23 (BioGRID) [PMID 31586073]; KLHDC10 (BioGRID) [PMID 33961781]; KLK7 (BioGRID) [PMID 33961781]; KPRP (BioGRID) [PMID 33961781]; LCN2 (BioGRID) [PMID 33961781]; LDOC1 (IntAct) [PMID 31515488]; LGALS7 (BioGRID) [PMID 33961781]; LGALS7B (BioGRID) [PMID 33961781]; LIN28A (BioGRID) [PMID 33961781]; LRPAP1 (BioGRID) [PMID 24981860]; LRRC47 (BioGRID) [PMID 33961781].
C1orf35 interacts with LRRK2 (IntAct) [PMID 31046837]; LUC7L2 (BioGRID) [PMID 34133714]; MAFB (BioGRID) [PMID 31822558]; MAP4K2 (BioGRID) [PMID 32640226]; MAPKAPK2 (BioGRID) [PMID 33961781]; MAST1 (IntAct/BioGRID) [PMID 32707033]; MBD1 (BIND) [PMID 14633992]; MECP2 (BIND/BioGRID) [PMID 14633992, 24981860]; MED6 (BIND) [PMID 15808511]; MEN1 (BioGRID) [PMID 35850772]; MEPCE (BioGRID) [PMID 24981860]; METAP2 (BioGRID) [PMID 33961781]; MFAP1 (BioGRID) [PMID 24981860]; MID2 (IntAct/BioGRID) [PMID 32296183]; MIPOL1 (IntAct/BioGRID) [PMID 32296183]; MKLN1 (BioGRID) [PMID 33961781]; MRPS11 (BioGRID) [PMID 24981860]; MTUS2 (IntAct/BioGRID) [PMID 32296183]; MYC (BioGRID) [PMID 30415952, 35013218, 36424410]; MYCN (BioGRID) [PMID 35013218]; NAA30 (BioGRID) [PMID 33961781]; NAA35 (BioGRID) [PMID 33961781]; NAGK (BioGRID) [PMID 33961781]; NAPA (IntAct) [PMID 28877994]; NAPG (IntAct) [PMID 28877994].
C1orf35 interacts with NBR1 (BioGRID) [PMID 33545068]; NCBP2 (IntAct) [PMID 32960270]; NCCRP1 (BioGRID) [PMID 33961781]; NDN (IntAct/BioGRID) [PMID 32529326]; NEIL1 (BioGRID) [PMID 33961781]; NF2 (BioGRID) [PMID 26549023]; NFX1 (BioGRID) [PMID 31059266]; NIFK (BioGRID) [PMID 33961781, 34079125]; NKAPD1 (IntAct/BioGRID) [PMID 32296183]; NOS1AP (BioGRID) [PMID 33961781]; NPM1 (BioGRID) [PMID 33961781]; NR2C2 (BioGRID) [PMID 30463901]; NSRP1 (BioGRID) [PMID 24981860]; NUAK2 (IntAct/BioGRID) [PMID 32707033]; NUDT21 (BioGRID) [PMID 24981860]; NUFIP2 (BioGRID) [PMID 24981860]; NXF1 (BioGRID) [PMID 34133714]; PARP1 (BIND) [PMID 15808511]; PES1 (BioGRID) [PMID 25825154]; PHGDH (IntAct) [PMID 28877994]; PICK1 (IntAct/BioGRID) [PMID 32296183]; PINK1 (BioGRID) [PMID 31300519]; PIP4K2A (BioGRID) [PMID 24981860]; PLEKHA4 (BioGRID) [PMID 31091453]; PLEKHA7 (IntAct) [PMID 28877994].
C1orf35 interacts with PLEKHF2 (IntAct/BioGRID) [PMID 32296183]; PML (BioGRID) [PMID 34795231]; PNN (BioGRID) [PMID 33961781]; POC5 (IntAct) [PMID 35709258]; POF1B (BioGRID) [PMID 33961781]; POLR2A (BIND) [PMID 15899964]; POP1 (BioGRID) [PMID 24981860]; PPIL4 (BioGRID) [PMID 24981860]; PPL (BioGRID) [PMID 33961781]; PPP1R10 (BioGRID) [PMID 24981860]; PPP2R5D (BioGRID) [PMID 33961781]; PRKD1 (IntAct/BioGRID) [PMID 31980649]; PRKRA (BioGRID) [PMID 24778252]; PRPF38A (BioGRID) [PMID 24981860]; PRPF40A (BioGRID) [PMID 24981860, 33961781]; PRPF6 (BioGRID) [PMID 34133714]; PSME3 (BioGRID) [PMID 29934401]; PSPC1 (BioGRID) [PMID 24981860]; PTBP3 (IntAct) [PMID 22575643]; PTPRR (IntAct/BioGRID) [PMID 31980649]; RAB14 (BioGRID) [PMID 33961781]; RAB5A (BioGRID) [PMID 33961781]; RAF1 (BioGRID) [PMID 36244648]; RARA (BioGRID) [PMID 33961781]; RASSF10 (IntAct/BioGRID) [PMID 24366813].
C1orf35 interacts with RB1 (BIND) [PMID 15949438]; RBL2 (BIND) [PMID 15525513, 15861133]; RBM25 (BioGRID) [PMID 24981860]; RBM4B (BioGRID) [PMID 33961781]; RBMX2 (IntAct/BioGRID) [PMID 32296183]; RBMXL1 (BioGRID) [PMID 33961781]; RC3H1 (BioGRID) [PMID 30209976]; RC3H2 (BioGRID) [PMID 30209976]; RCL1 (BioGRID) [PMID 24981860]; REST (BioGRID) [PMID 27976729]; RHOBTB1 (BIND) [PMID 15949438]; RIGI (BioGRID) [PMID 32513696]; RINT1 (IntAct/BioGRID) [PMID 32296183]; RIOK1 (BioGRID) [PMID 21081503]; RIOK2 (BioGRID) [PMID 33961781]; RNASE7 (BioGRID) [PMID 33961781]; RNF113A (BioGRID) [PMID 35819319]; RNF123 (BioGRID) [PMID 29676528]; RNF151 (IntAct/BioGRID) [PMID 32296183]; RNF4 (BioGRID) [PMID 29180619]; RNPS1 (IntAct/BioGRID) [PMID 17353931, 33961781]; RP9 (IntAct/BioGRID) [PMID 32296183]; RPL11 (BioGRID) [PMID 33961781]; RPL13 (BioGRID) [PMID 33961781]; RPL31 (BioGRID) [PMID 33961781, 34079125].
C1orf35 interacts with RPL36AL (BioGRID) [PMID 33961781]; RPL7A (BioGRID) [PMID 33961781]; RPLP0 (BioGRID) [PMID 33961781]; RPN1 (IntAct) [PMID 28877994]; RPRD1B (IntAct) [PMID 28877994]; RPS19 (BioGRID) [PMID 24981860, 33961781]; RPS2 (BioGRID) [PMID 33961781]; RPS8 (BioGRID) [PMID 33961781]; RPSA (IntAct/BioGRID) [PMID 24981860, 28877994]; RPSA2 (BioGRID) [PMID 33961781]; RRBP1 (IntAct) [PMID 28877994]; RRP1B (BioGRID) [PMID 24981860]; RSPRY1 (IntAct) [PMID 28877994]; S100A2 (BioGRID) [PMID 33961781]; S100A7 (BioGRID) [PMID 33961781]; S100A7A (BioGRID) [PMID 33961781]; S100A8 (BioGRID) [PMID 33961781]; S100A9 (BioGRID) [PMID 33961781]; SAFB (IntAct) [PMID 28877994]; SAP18 (BioGRID) [PMID 33961781]; SAR1B (BioGRID) [PMID 35844135]; SART1 (BioGRID) [PMID 24981860]; SBSN (BioGRID) [PMID 33961781]; SDC4 (IntAct) [PMID 28877994]; SDCBP (IntAct/BioGRID) [PMID 32296183].
C1orf35 interacts with SDCBP2 (IntAct/BioGRID) [PMID 16189514, 32296183]; SEC13 (IntAct) [PMID 28877994]; SEC23A (IntAct) [PMID 28877994]; SEC23B (IntAct) [PMID 28877994]; SEC24C (IntAct) [PMID 28877994]; SEH1L (IntAct) [PMID 28877994]; SEMA7A (IntAct) [PMID 28877994]; SEPHS1 (IntAct) [PMID 28877994]; SEPTIN2 (IntAct) [PMID 28877994]; SEPTIN7 (IntAct) [PMID 28877994]; SERBP1 (BioGRID) [PMID 28695742]; SERPINB13 (BioGRID) [PMID 33961781]; SERPINB2 (BioGRID) [PMID 33961781]; SERPINB3 (BioGRID) [PMID 33961781]; SERPINB4 (BioGRID) [PMID 33961781]; SERPINB7 (BioGRID) [PMID 33961781]; SERPINB8 (BioGRID) [PMID 33961781]; SERPINH1 (IntAct) [PMID 28877994]; SET (IntAct) [PMID 28877994]; SETD1A (IntAct) [PMID 28877994]; SF1 (IntAct) [PMID 28877994]; SF3B4 (BioGRID) [PMID 24981860]; SFPQ (IntAct) [PMID 28877994]; SGF29 (IntAct) [PMID 28877994]; SGTA (IntAct) [PMID 28877994].
C1orf35 interacts with SH3GL1 (IntAct) [PMID 28877994]; SH3KBP1 (IntAct) [PMID 28877994]; SHKBP1 (IntAct) [PMID 28877994]; SIPA1L3 (IntAct) [PMID 28877994]; SLBP (IntAct) [PMID 28877994]; SMARCA4 (BIND) [PMID 15780937]; SMN1 (IntAct) [PMID 28877994]; SMN2 (IntAct) [PMID 28877994]; SMTN (IntAct) [PMID 28877994]; SNIP1 (BioGRID) [PMID 24981860, 30404004]; SNRNP40 (BioGRID) [PMID 37689310]; SNRNP70 (IntAct/BioGRID) [PMID 28877994, 29802200]; SNW1 (IntAct) [PMID 28877994]; SNX9 (IntAct) [PMID 28877994]; SORBS1 (IntAct) [PMID 28877994]; SORBS2 (IntAct) [PMID 28877994]; SP100 (IntAct/BioGRID) [PMID 24981860]; SPICE1 (IntAct/BioGRID) [PMID 26638075]; SPINT1 (IntAct) [PMID 28877994]; SPMIP2 (IntAct/BioGRID) [PMID 32296183]; SPTAN1 (IntAct) [PMID 28877994]; SPTBN1 (IntAct) [PMID 28877994]; SQSTM1 (IntAct) [PMID 28877994]; SRC (IntAct) [PMID 28877994]; SRPK1 (IntAct/BioGRID) [PMID 23602568].
C1orf35 interacts with SRPK2 (IntAct/BioGRID) [PMID 23602568, 32707033, 34133714]; SRRM2 (IntAct/BioGRID) [PMID 28877994, 33961781]; SRRM4 (IntAct/BioGRID) [PMID 32296183, 34133714]; SRRT (IntAct) [PMID 28877994]; SRSF1 (BioGRID) [PMID 33961781]; SRSF6 (BioGRID) [PMID 33961781]; SSR1 (IntAct) [PMID 28877994]; STAC3 (IntAct/BioGRID) [PMID 21516116, 32296183]; STAT3 (BioGRID) [PMID 33961781]; STOML2 (IntAct) [PMID 28877994]; STON2 (IntAct) [PMID 28877994]; SULT2B1 (BioGRID) [PMID 33961781]; SYDE1 (IntAct/BioGRID) [PMID 32203420]; TACO1 (BioGRID) [PMID 24981860]; TAF1 (BIND) [PMID 15899964, 15988478]; TAF2 (BioGRID) [PMID 24981860]; TARBP2 (BioGRID) [PMID 24778252]; TERF1 (IntAct/BioGRID) [PMID 21044950]; TGM1 (BioGRID) [PMID 33961781]; TGM3 (BioGRID) [PMID 33961781]; THAP1 (IntAct/BioGRID) [PMID 16189514, 25416956, 32296183]; THRA (BIND) [PMID 15808511]; TNIK (IntAct/BioGRID) [PMID 32707033]; TOP1 (BioGRID) [PMID 24981860]; TOX4 (BioGRID) [PMID 24981860].
C1orf35 interacts with TPP2 (BioGRID) [PMID 33961781]; TREX2 (BioGRID) [PMID 33961781]; TRIM23 (BioGRID) [PMID 35844135]; TRIM31 (BioGRID) [PMID 34650049]; TRIM54 (IntAct/BioGRID) [PMID 32296183]; TRIM55 (IntAct/BioGRID) [PMID 31391242]; TRIM63 (IntAct/BioGRID) [PMID 31391242]; TRIM67 (BioGRID) [PMID 36215168]; TRPC4AP (BioGRID) [PMID 33961781]; TYMP (BioGRID) [PMID 33961781]; UBC (BioGRID) [PMID 16196087]; UFL1 (BioGRID) [PMID 32807901]; VANGL1 (BioGRID) [PMID 33961781]; WDR82 (BioGRID) [PMID 24981860]; XRN1 (BioGRID) [PMID 33961781]; YTHDF1 (BioGRID) [PMID 33961781]; YY1 (BioGRID) [PMID 24981860]; ZBTB2 (BioGRID) [PMID 33301849]; ZBTB33 (BIND) [PMID 15543138]; ZC3H10 (BioGRID) [PMID 33961781]; ZC3H18 (BioGRID) [PMID 29298432]; ZNF622 (BioGRID) [PMID 24778252]; ZRANB1 (IntAct/BioGRID) [PMID 32296183, 35944360].